RPL28 (Homo sapiens): relations recorded in MSigDB transcription factor motif sets

RPL28 has its expression controlled by AR; ELK1; LMO2; REPIN1; SPI1; SREBF1; STAT1; TCF3.